GO term: protein demethylase activity
Species: Danio rerio
Database: Gene Ontology annotations
Description: Catalysis of the removal of a methyl group from a protein.
Identifier: GO:0140457
Parent terms: is a demethylase activity; is a catalytic activity, acting on a protein
Child terms with annotated genes: histone demethylase activity (25)
Aspect: molecular function
Evidence codes: IEA electronic annotation; ISS sequence or structural similarity

Genes annotated directly (2):
- jmjd1cb (jumonji domain containing 1Cb): enables, IEA
- riox1 (ribosomal oxygenase 1): enables, ISS

Further genes annotated to more specific terms (23):
- jmjd1ca (jumonji domain containing 1Ca)
- jmjd6 (jumonji domain containing 6, arginine demethylase and lysine hydroxylase)
- kdm1a (lysine demethylase 1a)
- kdm1b (lysine demethylase 1B)
- kdm2aa (lysine demethylase 2A a)
- kdm2ab (lysine demethylase 2A b)
- kdm2bb (lysine demethylase 2B b)
- kdm3b (lysine demethylase 3B)
- kdm4aa (lysine demethylase 4A a)
- kdm4ab (lysine demethylase 4A b)
- kdm5a (lysine demethylase 5A)
- kdm5ba (lysine demethylase 5Ba)
- kdm5bb (lysine demethylase 5Bb)
- kdm5c (lysine demethylase 5C)
- kdm6a (lysine demethylase 6A)
- kdm6al (lysine (K)-specific demethylase 6A, like)
- kdm6ba (lysine demethylase 6Ba)
- kdm6bb (lysine demethylase 6B b)
- kdm7aa (lysine demethylase 7A a)
- kdm7ab (lysine demethylase 7A b)
- kdm8 (lysine demethylase 8)
- phf2 (PHD finger protein 2)
- phf8 (PHD finger protein 8)
